Organism: Mus musculus
Source: Mouse Genome Informatics, Mammalian Phenotype annotations of single-gene genotypes

Genes whose perturbation gives this phenotype (17):
- Adipoq (adiponectin, C1Q and collagen domain containing): Adipoq<tm1Ish>/Adipoq<tm1Ish> PMID:23684624
- Agrp (agouti related neuropeptide): Agrp<tm1Dgen>/Agrp<tm1Dgen> PMID:23864684
- Agtr2 (angiotensin II receptor, type 2): Agtr2<tm1Tin>/Y PMID:12218346; Agtr2<tm1Tin>/Agtr2<tm1Tin> PMID:12218346
- Alkal2 (ALK and LTK ligand 2): Alkal2<tm1Schl>/Alkal2<tm1Schl> PMID:35412887; Alkal2<tm1a(EUCOMM)Hmgu>/Alkal2<tm1a(EUCOMM)Hmgu> PMID:35412887
- Arhgef10 (Rho guanine nucleotide exchange factor 10): Arhgef10<tm1.1Ssfg>/Arhgef10<tm1.1Ssfg> PMID:29456827
- C2cd5 (C2 calcium-dependent domain containing 5): C2cd5<Gt(IST12020E4)Tigm>/C2cd5<Gt(IST12020E4)Tigm> PMID:29378832
- Cacna1a (calcium channel, voltage-dependent, P/Q type, alpha 1A subunit): Cacna1a<tg-rol>/Cacna1a<tg-rol> PMID:6123371
- Hnl (hypothalamic norepinephrine level): Hnl<BALB/cBy>/Hnl<BALB/cBy> PMID:4821067
- Htr1a (5-hydroxytryptamine (serotonin) receptor 1A): Htr1a<tm1Rhn>/Htr1a<tm1Rhn> PMID:11080193
- Kcnj6 (potassium inwardly-rectifying channel, subfamily J, member 6): Kcnj6<wv>/Kcnj6<wv> PMID:6123371
- Lrtm2 (leucine-rich repeats and transmembrane domains 2): Lrtm2<tm1.1Jaru>/Lrtm2<tm1.1Jaru> PMID:35615067
- Maoa (monoamine oxidase A): Maoa<Tg(H2-K1-Ifnb1)8Seif>/Y PMID:7792602; Maoa<Tg(H2-K1-Ifnb1)8Seif>/? PMID:7792602
- Pnmt (phenylethanolamine-N-methyltransferase): Pnmt<tm1(cre)Sne>/Pnmt<tm1(cre)Sne> PMID:15517585; Pnmt<tm1(cre)Xbao>/Pnmt<tm1(cre)Xbao> PMID:17698731
- Rora (RAR-related orphan receptor alpha): Rora<sg>/Rora<sg> PMID:6123371
- Sgce (sarcoglycan, epsilon): Sgce<Gt(148G1)Cmhd>/Sgce<+> PMID:27890709
- Tafa1 (TAFA chemokine like family member 1): Tafa1<tm1(KOMP)Vlcg>/Tafa1<tm1(KOMP)Vlcg> PMID:31689372
- Vgf (VGF nerve growth factor inducible): Vgf<tm1Vlcg>/Vgf<tm1Vlcg> PMID:24497580

Further genes annotated to more specific terms (10):
- Acvrl1 (activin A receptor, type II-like 1)
- Aldh7a1 (aldehyde dehydrogenase family 7, member A1)
- Braf (B-Raf proto-oncogene, serine/threonine kinase)
- Chga (chromogranin A)
- Gnas (GNAS complex locus)
- Kl (klotho)
- Pdc (phosducin)
- Slc6a2 (solute carrier family 6 (neurotransmitter transporter, noradrenalin), member 2)
- Vav2 (vav guanine nucleotide exchange factor 2)
- Vav3 (vav guanine nucleotide exchange factor 3)

Phenotype: increased noradrenaline level
greater than normal amount of the hormone secreted by the adrenal medulla and acts as a neurotransmitter in the sympathetic peripheral nervous system and in some tracts of the CNS; noradrenaline is the demethylated biosynthetic precursor of epinephrine
Identifier: MP:0012575
Synonyms: increased norepinephrine level
Parent terms: is a abnormal noradrenaline level; is a increased hormone level
Child terms with annotated genes: increased circulating noradrenaline level (9); increased urine noradrenaline level (1)
